# familial Behcet-like autoinflammatory syndrome 1

Organism: Homo sapiens
Source: Rat Genome Database disease ontology annotations
Evidence codes: IAGP association of genotype and phenotype

A primary immunodeficiency disease that is characterized by characterized by ulceration of mucosal surfaces, particularly in the oral and genital areas and that has material basis in heterozygous mutation in the TNFAIP3 gene on chromosome 6q23.

Genes annotated directly (1):
- TNFAIP3 (TNF alpha induced protein 3): IAGP from ClinVar; IAGP from OMIM; IAGP from ClinVar PMID:20483768; 4 more

Identifier: DOID:0080944
Synonyms: A20 haploinsufficiency; AIFBL1; AISBL; TNFAIP3-RELATED CONDITION; TNFAIP3-RELATED DISORDERS
Parent terms: is a autosomal dominant disease; is a Familial Behcet-Like Autoinflammatory Syndrome
